PC(20:2(11Z,14Z)/16:1(9Z))
Homo sapiens, Harmonizome dataset HMDB Metabolites of Enzymes

Link: http://www.hmdb.ca/metabolites/HMDB08332
Set type: metabolite
Association: protein-metabolite associations by manual literature curation
Measurement: association by literature curation

Genes (77):
- LPCAT2 (lysophosphatidylcholine acyltransferase 2)
- PLB1 (phospholipase B1)
- LYPLA2 (lysophospholipase 2)
- PLA2G3 (phospholipase A2 group III)
- SCGB1A1 (secretoglobin family 1A member 1)
- PLCD3 (phospholipase C delta 3)
- ATP8B3 (ATPase phospholipid transporting 8B3)
- ATP9A (ATPase phospholipid transporting 9A)
- PLSCR3 (phospholipid scramblase 3)
- PLA2G2F (phospholipase A2 group IIF)
- LYPLA1 (lysophospholipase 1)
- PLA2G4B (phospholipase A2 group IVB)
- PLA2G1B (phospholipase A2 group IB)
- ATP8A1 (ATPase phospholipid transporting 8A1)
- ATP11C (ATPase phospholipid transporting 11C (ATP11C blood group))
- PCYT1A (phosphate cytidylyltransferase 1A, choline)
- LCAT (lecithin-cholesterol acyltransferase)
- PLTP (phospholipid transfer protein)
- PLSCR5 (phospholipid scramblase family member 5)
- CLC (Charcot-Leyden crystal galectin)
- PLA2G4E (phospholipase A2 group IVE)
- ATP8A2 (ATPase phospholipid transporting 8A2)
- PLA2G4A (phospholipase A2 group IVA)
- PEBP1 (phosphatidylethanolamine binding protein 1)
- ATP11A (ATPase phospholipid transporting 11A)
- SGMS2 (sphingomyelin synthase 2)
- PLA2G2D (phospholipase A2 group IID)
- PNPLA6 (patatin like domain 6, lysophospholipase)
- PITPNB (phosphatidylinositol transfer protein beta)
- PLSCR2 (phospholipid scramblase 2)
- ATP10B (ATPase phospholipid transporting 10B (putative))
- PITPNA (phosphatidylinositol transfer protein alpha)
- PLA2G4F (phospholipase A2 group IVF)
- PLA2G12B (phospholipase A2 group XIIB)
- LRAT (lecithin retinol acyltransferase)
- PEBP4 (phosphatidylethanolamine binding protein 4)
- CHKA (choline kinase alpha)
- PLSCR4 (phospholipid scramblase 4)
- PLD4 (phospholipase D family member 4)
- PCTP (phosphatidylcholine transfer protein)
- PTDSS1 (phosphatidylserine synthase 1)
- ATP8B4 (ATPase phospholipid transporting 8B4 (putative))
- LPCAT1 (lysophosphatidylcholine acyltransferase 1)
- ARFGAP1 (ARF GTPase activating protein 1)
- CHPT1 (choline phosphotransferase 1)
- PLA2G4C (phospholipase A2 group IVC)
- APOA5 (apolipoprotein A5)
- PLA2G2A (phospholipase A2 group IIA)
- LPCAT3 (lysophosphatidylcholine acyltransferase 3)
- ATP10D (ATPase phospholipid transporting 10D (putative))
- PLD1 (phospholipase D1)
- MOGAT2 (monoacylglycerol O-acyltransferase 2)
- PLD3 (phospholipase D family member 3)
- PLSCR1 (phospholipid scramblase 1)
- PLA2G5 (phospholipase A2 group V)
- ABCB4 (ATP binding cassette subfamily B member 4)
- PLA2G12A (phospholipase A2 group XIIA)
- PLA2G2E (phospholipase A2 group IIE)
- PLA2G6 (phospholipase A2 group VI)
- PITPNM3 (PITPNM family member 3)
- PITPNM2 (phosphatidylinositol transfer protein membrane associated 2)
- PEMT (phosphatidylethanolamine N-methyltransferase)
- PLA2G4D (phospholipase A2 group IVD)
- ATP8B1 (ATPase phospholipid transporting 8B1)
- ATP8B2 (ATPase phospholipid transporting 8B2)
- PLA2G10 (phospholipase A2 group X)
- BDH1 (3-hydroxybutyrate dehydrogenase 1)
- PLA2G15 (phospholipase A2 group XV)
- PLA2G2C (phospholipase A2 group IIC)
- PLD6 (phospholipase D family member 6)
- PITPNM1 (phosphatidylinositol transfer protein membrane associated 1)
- PLD2 (phospholipase D2)
- ATP11B (ATPase phospholipid transporting 11B (putative))
- ATP10A (ATPase phospholipid transporting 10A (putative))
- SGMS1 (sphingomyelin synthase 1)
- CEPT1 (choline/ethanolamine phosphotransferase 1)
- PCYT1B (phosphate cytidylyltransferase 1B, choline)
